vasa hyaloidea propria
Mus musculus, Alliance of Genome Resources curated wild-type expression

Identifier: EMAPA:18236
Parent terms: part of hyaloid vascular plexus
Aspect: anatomical structure

Genes expressed here (1):
- Adamts9 (ADAM metallopeptidase with thrombospondin type 1 motif 9): (TS27, RNA in situ) PMID:27687499
